Loeys-Dietz syndrome
Homo sapiens, Orphanet rare diseases and associated genes

Loeys-Dietz syndrome is a rare genetic connective tissue disorder characterized by a broad spectrum of craniofacial, vascular and skeletal manifestations with four genetic subtypes described forming a clinical continuum.

Identifier: ORPHA:60030
Parent terms: is a Overgrowth or tall stature syndrome with skeletal involvement; is a Rare systemic or rheumatologic disease with inflammatory bowel disease; is a Rare disease with thoracic aortic aneurysm and aortic dissection; is a Marfan syndrome and Marfan-related disorders

Associated genes (7):
- IPO8 (importin 8): disease-causing germline mutation(s) (loss of function), PMID:34010605
- SMAD2 (SMAD family member 2): disease-causing germline mutation(s), PMID:29392890 PMID:31000321
- SMAD3 (SMAD family member 3): disease-causing germline mutation(s), PMID:32935439 PMID:29392890 PMID:31000321
- TGFB2 (transforming growth factor beta 2): disease-causing germline mutation(s), PMID:24440784 PMID:25163805 PMID:28544325
- TGFB3 (transforming growth factor beta 3): disease-causing germline mutation(s), PMID:26184463 PMID:29392890
- TGFBR1 (transforming growth factor beta receptor 1): disease-causing germline mutation(s), PMID:15731757 PMID:16928994
- TGFBR2 (transforming growth factor beta receptor 2): disease-causing germline mutation(s), PMID:15731757 PMID:16928994
